Organism: Mus musculus
Source: TFLink, small- and large-scale evidence

Targets (1):
Sod3

Transcription factor: Gabpb1 (GA repeat binding protein, beta 1)
